Organism: Drosophila melanogaster
Source: TargetScan Fly 7.2
Method: predicted from conserved seed matches in 3' UTRs; 8mer sites are usually the strongest, then 7mer-m8 and 7mer-A1

Predicted targets whose best site is 7mer-a1 (91):
14-3-3epsilon, 5PtaseI, alphaSnap, Arl5, beta4GalNAcTB, CG10341, CG10433, CG10853, CG12091, CG12535, CG12609, CG13133, CG14455, CG14717, CG14861, CG15256, CG15279, CG15547, CG17242, CG17931, CG31198, CG32512, CG32815, CG34204, CG4168,
CG4218, CG42322, CG42660, CG42661, CG43288, CG43291, CG4945, CG5521, CG5550, CG5921, CG7227, CG7384, CG7737, CG8188, CG8617, Cisd2, Cth, cyst, Dap160, Dbct, Deaf1, dimm, dind, disco, Dnz1,
eEF5, Eip93F, Fer1HCH, fid, Gba1b, Gli, grh, gro, HP1c, Hr78, hth, jim, m-cup, Mal-A2, mats, Mfe2, Mlp84B, NaCP60E, neur, NKAIN, nxf2, Oatp74D, oys, pit, pnr,
Prat, RabX4, Rgk2, S1P, sdt, Sec61beta, SmydA-1, SmydA-8, Tep3, Tmem43, Traf6, Tsp66A, U2af50, Unc-115b, Vha36-1, vir-1

Predicted targets whose best site is 7mer-m8 (36):
Asx, atos, Camta, caps, CG11760, CG13743, CG18748, CG31323, CG42340, CG4313, CG43931, CG6805, Cpsf6, Drep3, dysc, Eaat2, GMF, hbs, His3.3B, Hsp60A, Khc-73, krz, mamo, Ogdh, pod1,
qvr, Rap1, Rbp6, rgn, RhoGAP19D, Sdc, Slob, Su(H), TMEM216, tyf, Ykt6

Predicted targets whose best site is 8mer (81):
- dpr18 (defective proboscis extension response 18)
- Irp-1B (Iron regulatory protein 1B)
- wdn (wings down)
- nmo (nemo)
- roq (roquin)
- Klp10A (Kinesin-like protein at 10A)
- Pgant5 (Polypeptide N-Acetylgalactosaminyltransferase 5)
- sut1 (sugar transporter 1)
- CG10467 (uncharacterized protein)
- CycB3 (Cyclin B3)
- MRP (Multidrug-Resistance like Protein 1)
- BtbVII (BTB-protein-VII)
- Nedd4 (Nedd4)
- PAN3 (Poly(A) specific ribonuclease subunit PAN3)
- foxo (forkhead box, sub-group O)
- Ace (Acetylcholine esterase)
- pre-mod(mdg4)-B (pre-mod(mdg4)-B)
- Usp30 (Ubiquitin specific protease 30)
- CG46320 (uncharacterized protein)
- TkR86C (Tachykinin-like receptor at 86C)
- Arl8 (ADP ribosylation factor-like 8)
- CG34112 (uncharacterized protein)
- MtnC (Metallothionein C)
- tay (tay bridge)
- CG14120 (uncharacterized protein)
- Act79B (Actin 79B)
- lark (lark)
- CG31705 (uncharacterized protein)
- Cyp6g1 (Cytochrome P450 6g1)
- Akt (Akt kinase)
- Atu (Another transcription unit)
- side-IV (sidestep IV)
- Chc (Clathrin heavy chain)
- cm (carmine)
- nAChRalpha5 (nicotinic Acetylcholine Receptor alpha5)
- Grd (Glycine receptor)
- pros (prospero)
- Cpr50Cb (Cuticular protein 50Cb)
- dally (division abnormally delayed)
- Dp1 (Dodeca-satellite-binding protein 1)
- CG46307 (uncharacterized protein)
- zld (zelda)
- CG42709 (uncharacterized protein)
- Cdk5 (Cyclin-dependent kinase 5)
- dsd (distracted)
- CG14478 (uncharacterized protein)
- Dys (Dystrophin)
- Dgk (Diacyl glycerol kinase)
- eyg (eyegone)
- ninaC (neither inactivation nor afterpotential C)
- fj (four-jointed)
- Ccp84Ab (Ccp84Ab)
- CG10418 (uncharacterized protein)
- Dad (Daughters against dpp)
- RagC-D (Ras-related GTP binding C/D)
- EndoA (Endophilin A)
- GILT3 (Gamma-interferon-inducible lysosomal thiol reductase 3)
- CG32137 (uncharacterized protein)
- jumu (jumeau)
- Baldspot (baldspot)
- vex (vexed)
- RpS13 (Ribosomal protein S13)
- Gdap2 (Gdap2)
- oaf (out at first)
- CG15080 (uncharacterized protein)
- MFS16 (Major Facilitator Superfamily Transporter 16)
- BicD (Bicaudal D)
- psh (persephone)
- eIF2Bbeta (eukaryotic translation initiation factor 2B subunit beta)
- Adar (Adenosine deaminase acting on RNA)
- brp (bruchpilot)
- dpr6 (defective proboscis extension response 6)
- Phs (Phaser)
- CG15435 (uncharacterized protein)
- CG32204 (uncharacterized protein)
- CG5196 (uncharacterized protein)
- Pka-C1 (Protein kinase, cAMP-dependent, catalytic subunit 1)
- ct (cut)
- lncRNA:CR43337 (long non-coding RNA:CR43337)
- jeb (jelly belly)
- CG6843 (uncharacterized protein)

microRNA family: miR-1011-3p
